Organism: Mus musculus
Source: Enrichr library MGI Mammalian Phenotype Level 3
Set type: genes associated with a phenotype

Genes (617):
Slc13a1, Il6, Wt1, Terf2, Csf1, Rpgrip1l, Pcyt2, Lith6, Bhlha15, Rela, Asah1, Grb10, Rb1cc1, Pemt, Agt, Lmo2, Wwox, Mtbcq2, Lith1, Tbx3, Ltb, Ppt2, Imebt1, Cel, Cdc73,
Jund, Cckar, Rdh10, Rdx, Acvrl1, Psmg1, Cxcl14, Pck1, Lgmn, Jmjd6, Lwq23, Sc5d, Srsf10, Kras, Ercc1, Mapk3, Il4ra, Azin1, hubb, Gla, Bicc1, Stat3, Mrtfb, Aebp1, Stard4,
Chuk, Cfc1, Lwq20, Nfe2l1, Fen1, Fl2sa, Rad50, Lith12, Col3a1, Tab2, Klf1, Hjv, Il6st, Atf4, Trex1, Atp8b1, Lwq18, Cyp1a1, Hes1, Snord116, Ctla4, Lhx2, Diaph1, Ptcd2, Slit3,
Lith11, Ces1d, Hhex, Ins1, Txnip, Selp, Mlxipl, SKIMP, Stx2, Lith10, Bin3, Itgb3, Lyz2, Sav1, Pkd2, Pdgfb, Gpbar1, Icmt, Nqo1, Cth, Stk11, Phip, Sec61a1, Ptgs2, Pnlip,
Cxcr2, Aga, Ttc7, Ncor1, Myb, Lcat, Gucy1b1, Mapk6, Cbfb, Klf6, Sirt6, Mdm2, Ltbp1, Ppt1, Jarid2, Ptpn12, Pparg, Ybx1, Jag1, Lwq14, F11, Phyh, Pafah2, Zfpm1, Ahr,
Tlr2, Thim, Sp3, Cdkn2a, Socs1, Bsg, Arf6, Kdr, Serpinc1, Raf1, Flt4, Ccnd2, Lith17, Zic3, Cdk2, Ppargc1b, Ptger4, Grb14, F5, Pex2, Esr1, Mdk, Angptl3, Cyp7a1, Cyp19a1,
Irf8, Tsc2, Kmt2a, Lepr, Gba1, Abcg5, Crkl, Cdk4, Clca2, Wnt5a, Apob, Map3k7, Myh10, Itgb1, Epor, Efemp1, Psap, Nr1h4, Lmr15, Apex1, Scg5, hf, Fabp4, Dnah5, Man2a1,
Igfbp2, Acvr2b, Sharpin, Pten, Nodal, Lipa, Meg3, Ccr2, Prep, Axl, Tcra, Onecut2, Tcea1, Mst1, Krt18, Neil1, NMF356, Cbs, anx, Nf2, Tcra-J, Pknox1, Pbx1, Relb, Slc26a1,
Gjb1, Bid, Plg, Espl1, Slc37a4, Bmp5, Fl1sa, Ctsa, Flna, Fkbp1a, Spp1, Map2k4, Epas1, Ncf1, Gbvq1, Drd2, Wasf1, Gata1, Kiss1, Mpv17, Pex7, Uaca, Hmox1, Arhgap1, Lims1,
Hlx, Inha, Mapk14, Hspg2, Pdzk1, Rtn4rl1, Mapk8ip1, Pkd1, Tnfrsf1a, Hnf1b, Lefty2, Thbs1, B9d2, Lith2, Nfe2l2, Bcar1, Hnf1a, Cyp1a2, Egln2, Dyrk1a, Gnai2, Bbs4, Stk3, Spta1, Gys2,
Hmgcl, Por, Slc19a1, Lith20, Lgr4, Bckdk, Insr, Cbl, Orgwq7, Idua, Ptn, Gnrh1, Fmod, Galc, Abcb11, Prex1, Lith15, Lpl, Gpam, Mt1, Cd19, Ramp2, Manba, Igf1r, Ift88,
Lif, Siah1a, Kifap3, Hexa, Esr2, Birc6, Ikzf1, Bag3, Hif1an, Hba, Npbwr1, Nos3, Plaur, Mgat3, Bco2, Lith3, Tlr4, Mtf1, Klf2, Acox1, Txnrd2, Cebpa, Npc1, Aip, Med1,
Gdf1, Timp3, Abl1, Foxn1, Plin1, Orgwq3, HBB-AR, Whrn, Ercc5, Foxc1, Igh, Akt1, Pex11a, Hexb, Rigi, Cul3, Ikbkg, Notch2, Ank1, Cdkn1b, Xylt2, Xpa, Rictor, Sptb, ABN,
Xirp2, Pbrm1, Lwq17, Pdcd1, Cftr, Hip1, Bmp4, Pecam1, Reck, Mat1a, Tnfrsf11a, Lith9, Orgwq4, Tnip1, Abcb7, Fah, Hbb, Lwq21, Entpd5, Egln1, Tnf, Igfbp1, Gimap5, Bcr, Fasn, Fas,
Eloa, Atg7, Atr, Sin3b, Mtbcq4, Spen, Lwq16, Tkt, Mug1, Stat5b, Abcc2, Ctsg, n-TUtca2, Runx1, Glb1, Onecut1, Hfib1, Zfp36l2, Hc, Hand2, Lwq24, Proc, Skp2, Tgfb1, Col1a1,
MGB, Kitl, Man2b1, Fads2, Imebt2, Socs2, Gnmt, Myl2, Nos2, Prox1, Ptk2, Fabp5, Gnas, Cxcl12, Invs, Hdac3, Cyp2e1, Lwq19, Trim55, Ldlr, Rb1, Eif2ak4, Pex11b, Mttp, Rad17,
Livq2, Zfpm2, Rrm2b, Tbk1, Lwq15, Mmut, Smpd1, Pzp2, Pitx2, Alms1, Lig1, Sod2, Nos1, Amacr, Cys1, Nr4a1, Ndfip1, Sox17, Il22, Rasgrp1, Tgfbr3, Atp7b, Morf4l1, Mycn, Dlk1,
Arg1, Ghr, Livq1, Vhl, Gtf2ird1, Ubc, Ern1, Ciapin1, Pitpna, Muc1, Igf2bp1, Dicer1, Fth1, Lwq9, Krt8, Oca2, Mme, Sptbn1, Trp53, Arid4a, Them4, Smad2, Fasl, Senp1, Ccn3,
Foxp3, Brd4, Pdx1, Mks1, Cdkn1a, Gata4, Foxm1, Gpr12, Fga, Hadha, Lith19, Rfx5, Scp2, Jun, Hdl37, Spi1, Apoa1, Gstz1, Dnah11, Hdl39, Ccng1, Bag1, Kcnq1ot1, Dedd, Pou2f1,
Insig1, Vps54, PLBCQ6, Livq3, Igf2r, Fgfr2, Atf2, Tacc3, Mtbcq6, Lta, Met, Hgf, Pik3r1, Ikbkb, Atg5, Mtgq4, H2-Ab1, Lmr3, Lith4, Ptpn11, Nr1h3, Gab1, Chd2, Adk, Lep, Xbp1,
Slc20a1, Men1, Mecom, Dph1, Vti1b, Zdhhc13, Rbp1, Klb, Lith16, Dnm1l, Ifng, Jup, Lmr14, Sgsh, Nlrp3, Egfr, Cybrd1, Golm1, Mthfd2, Npm1, Lactb2, Nprl3, G6pc1, Fli1, Ngfr,
Lwq22, Lpin1, Agpat2, Urah, Iqgap2, Mstn, Traf6, Fgf21, Lith7, Gpi1, Pla2g1b, Ercc4, Lefty1, Uros, Map3k14, Hnf4a, Abca5, Rapgef2, Pex5, Kat6a, Orgwq8, Soat1, Hey2, Meis1, PLBCQ7,
Slc22a5, Bub1, Fech, Lsr, Gata6, Naglu, Npc1l1, Ldha, Dnmt3b, Lith18, Stat1, Pctp, Lith14, Nckap1l, Pkhd1, Gnf4, Mtap, Lith8, Thra, Safb, Slc27a5, Megf8, Cd1d1, Fabp2, Anapc2,
Lith5, Twist2, Sfn, Hprt1, Adar, Ppara, Arl3, Rps6, Adip1, Ncoa6, Lith21, Tsc1, Cyp11b1, Ppp1r15b, Gsk3b, Gper1, Epha3, Runx2, Decr1, Eif6, Braf, Socs3, Pros1, Serpine1, Acan,
Abcb4, Sp1, PLBCQ1, Hyal1, Casp8, Il5, Cln3, Egr1, Smarcb1, Sele, Smarca4, Neu1, Lrp1, Rxra, Plau

Set: MP0002138 abnormal hepatobiliary system
